# membranoproliferative glomerulonephritis

Organism: Danio rerio
Source: Alliance of Genome Resources disease annotations
Evidence codes: IEA electronic annotation

Chronic glomerulonephritis characterized histologically by proliferation of MESANGIAL CELLS, increase in the MESANGIAL EXTRACELLULAR MATRIX, and a thickening of the glomerular capillary walls. This may appear as a primary disorder or secondary to other diseases including infections and autoimmune disease SYSTEMIC LUPUS ERYTHEMATOSUS. Various subtypes are classified by their abnormal ultrastructures and immune deposits. Hypocomplementemia is a characteristic feature of all types of MPGN.

Associated genes (38):
- c3a.6 (complement C3a, tandem duplicate 6): implicated via orthology, IEA based on C3 (Mmu)
- ccl35.2 (chemokine (C-C motif) ligand 35, duplicate 2): implicated via orthology, IEA based on Ccl2 (Rno)
- prf1.2 (perforin 1.2): marker via orthology, IEA based on Prf1 (Rno)
- fn1a (fibronectin 1a): implicated via orthology, IEA based on FN1 (Hsa)
- cdkn1bb (cyclin dependent kinase inhibitor 1Bb): marker via orthology, IEA based on Cdkn1b (Rno)
- f5 (coagulation factor V): implicated via orthology, IEA based on F5 (Rno)
- fn1b (fibronectin 1b): implicated via orthology, IEA based on FN1 (Hsa)
- ccn2a (cellular communication network factor 2a): marker via orthology, IEA based on Ccn2 (Rno)
- cfhl2 (complement factor H like 2): implicated via orthology, IEA based on CFH (Hsa), CFHR5 (Hsa), Cfh (Mmu)
- tgfbr2a (transforming growth factor beta receptor 2a): implicated via orthology, IEA based on Tgfbr2 (Rno)
- il1b (interleukin 1, beta): implicated via orthology, IEA based on Il1b (Rno)
- bfb (complement component bfb): implicated via orthology, IEA based on CFB (Hsa)
- c3a.1 (complement C3a, tandem duplicate 1): implicated via orthology, IEA based on C3 (Mmu)
- angpt2a (angiopoietin 2a): marker via orthology, IEA based on Angpt2 (Rno)
- prf1.6 (perforin 1.6): marker via orthology, IEA based on Prf1 (Rno)
- cdk2 (cyclin dependent kinase 2): implicated via orthology, IEA based on Cdk2 (Rno)
- edn1 (endothelin 1): implicated via orthology, IEA based on Edn1 (Rno)
- sparc (secreted protein, acidic, cysteine-rich (osteonectin)): marker via orthology, IEA based on Sparc (Rno)
- prf1.1 (perforin 1.1): marker via orthology, IEA based on Prf1 (Rno)
- cfb (complement factor B): implicated via orthology, IEA based on CFB (Hsa)
- c3a.3 (complement C3a, tandem duplicate 3): implicated via orthology, IEA based on C3 (Mmu)
- c3a.4 (complement C3a, tandem duplicate 4): implicated via orthology, IEA based on C3 (Mmu)
- c3a.2 (complement C3a, tandem duplicate 2): implicated via orthology, IEA based on C3 (Mmu)
- cfhl5 (complement factor H like 5): implicated via orthology, IEA based on CFHR5 (Hsa)
- ccl38.6 (chemokine (C-C motif) ligand 38, duplicate 6): implicated via orthology, IEA based on Ccl2 (Rno)
- myoc (myocilin): marker via orthology, IEA based on Myoc (Rno)
- ep300a (EP300 lysine acetyltransferase a): implicated via orthology, IEA based on Ep300 (Rno)
- cfh (complement factor H): implicated via orthology, IEA based on CFH (Hsa), CFHR5 (Hsa), Cfh (Mmu)
- cfbl (complement factor b, like): implicated via orthology, IEA based on CFB (Hsa)
- tgfbr2b (transforming growth factor beta receptor 2b): implicated via orthology, IEA based on Tgfbr2 (Rno)
- ccl38.1 (chemokine (C-C motif) ligand 38, duplicate 1): implicated via orthology, IEA based on Ccl2 (Rno)
- pfn2b (profilin 2b): implicated via orthology, IEA based on Pfn1 (Rno)
- prf1.9 (perforin 1.9): marker via orthology, IEA based on Prf1 (Rno)
- ep300b (EP300 lysine acetyltransferase b): implicated via orthology, IEA based on Ep300 (Rno)
- prf1.5 (perforin 1.5): marker via orthology, IEA based on Prf1 (Rno)
- prf1.3 (perforin 1.3): marker via orthology, IEA based on Prf1 (Rno)
- cfhl1 (complement factor H like 1): implicated via orthology, IEA based on CFH (Hsa), CFHR5 (Hsa), Cfh (Mmu)
- prf1.7 (perforin 1.7): marker via orthology, IEA based on Prf1 (Rno)

Further genes annotated to more specific terms (2):
dgke, sox18

Identifier: DOID:2920
Synonyms: chronic glomerulonephritis, lobular; Dense Deposit Disease; Hypocomplementemic Glomerulonephritis; lobular glomerulonephritis; Membranoproliferative Glomerulonephritis, Type I; Mesangiocapillary Glomerulonephritis
Parent terms: is a immune system disease; is a Chronic Mesangial Proliferative Glomerulonephritis
Child terms with annotated genes: nephrotic syndrome type 7 (1); hypotrichosis-lymphedema-telangiectasia-renal defect syndrome (1)
